Curated Gene Ontology annotations of one organism
Evidence codes: IEP expression pattern; IPI physical interaction; ISS sequence or structural similarity

regulatory region RNA binding (molecular function, GO:0001069)
- tat (Protein Tat): enables, IPI with RNAcentral:URS000071DF2D_576904 PMID:10206951

clathrin-dependent endocytosis of virus by host cell (biological process, GO:0075512)
- env (Envelope glycoprotein gp160): involved in, ISS

fusion of virus membrane with host plasma membrane (biological process, GO:0019064)
- env: involved in, ISS

viral gene expression (biological process, GO:0019080)
- tat: involved in, IEP PMID:10206951

viral protein processing (biological process, GO:0019082)
- env: involved in, ISS

virion attachment to host cell (biological process, GO:0019062)
- env: involved in, ISS

host cell plasma membrane (cellular component, GO:0020002)
- env: located in, ISS
- gag (Gag polyprotein): located in, ISS

virion membrane (cellular component, GO:0055036)
- gag: located in, ISS

Organism: Human immunodeficiency virus type 1 (Z2/CDC-Z34 ISOLATE)
